BL5657 (ANKZF1)
Homo sapiens, Harmonizome dataset NURSA Protein Complexes

Set type: protein complex
Association: protein-protein complex associations by identification of protein in complex recovered using IP-MS
Measurement: protein complex by immuno-precipitation followed by mass spectrometry

Genes (200):
ABCB1, ACACA, ACTG1, ACTG2, AKAP13, AMBRA1, ANKRD28, ANKZF1, ARHGEF2, ARNT, ART3, BAG6, CAMK1D, CCAR2, CCT7, CHD4, CKAP5, CLASP1, CLASP2, CNOT10, CNOT11, COPG2, DAB2IP, DCD, DDX17,
DDX20, DDX39A, DDX46, DHX9, DIAPH1, DIDO1, DLAT, DLST, DYNLL2, EEF1A1, EEF1A2, EEF1D, EEF1G, EIF2S1, EIF4A2, EIF4A3, EIF4E2, ELOB, ELOC, EPN1, EPRS1, ERO1B, ETV6, FASN, FHL3,
GAL3ST4, GCN1, GDPGP1, GEMIN4, GEMIN5, GIGYF2, GTF2I, GTF3C1, GTPBP4, H2AC7, H2BC10, HCFC1, HLTF, HNRNPH1, HNRNPK, HNRNPU, HSP90AA1, HSP90AB1, HSPA1B, HSPA1L, HSPA2, HSPA5, HSPA6, HSPA8, HSPB1,
INF2, IQGAP1, LARS1, LRRN1, LUZP1, MAP7D1, MGA, MRPL39, MRPL49, MSH6, MTA2, MTCL2, MTREX, MYH11, MYH9, MYL6, MYO1E, MZT2B, NACC1, NEDD1, NME7, NUCLEOLIN, PARP1, PCBP1, PDCD10,
PDHX, PFKP, PHGDH, PHLDB1, PIK3R4, PITPNA, PPP6C, PPP6R1, PPP6R2, PPP6R3, PRPF19, PSMD9, PUF60, RBM39, RBM45, RBMX, RFC3, RPL11, RPL12, RPL13, RPL14, RPL17, RPL19, RPL21, RPL22,
RPL23A, RPL27, RPL27A, RPL28, RPL3, RPL7, RPL7A, RPL8, RPLP0, RPLP2, RPS12, RPS13, RPS14, RPS15A, RPS16, RPS19, RPS2, RPS20, RPS23, RPS24, RPS25, RPS3, RPS4Y1, RPS4Y2, RPS6,
SCAF4, SLC25A15, SMARCA4, SMARCE1, SMC4, SNRNP70, SNRPA, SNRPC, SNRPD1, SNRPD2, SNRPD3, SNRPE, SNRPF, SNRPG, SNRPN, SRP14, SSB, TCOF1, THAP12, TLR4, TP53BP1, TRIM28, TUBA1C, TUBA3E, TUBB,
TUBB2A, TUBB4B, TUBB6, TUBB7P, TUBG1, TUBG2, TUBGCP2, TUBGCP3, TUBGCP4, TUBGCP5, TUBGCP6, TXN, U2AF1, U2AF2, UBA52, UBL4A, UBR5, VARS1, VCP, VIM, WRNIP1, YBX1, YWHAE, ZNF574, ZNF598
